Set: GO:0033643
Species: Homo sapiens
Database: Enrichr library Jensen COMPARTMENTS
Set type: proteins located in a subcellular compartment
Resource: http://compartments.jensenlab.org/

Genes (9):
- LMAN1 (lectin, mannose binding 1)
- PI4KA (phosphatidylinositol 4-kinase alpha)
- RAB29 (RAB29, member RAS oncogene family)
- AQP1 (aquaporin 1 (Colton blood group))
- FMR1 (fragile X messenger ribonucleoprotein 1)
- TMEM229A (transmembrane protein 229A)
- PI4K2A (phosphatidylinositol 4-kinase type 2 alpha)
- AXL (AXL receptor tyrosine kinase)
- BICD1 (BICD cargo adaptor 1)
